# GOBP_SOMATIC_DIVERSIFICATION_OF_IMMUNE_RECEPTORS

Organism: Homo sapiens
Source: MSigDB 2026.2.Hs, GO biological process

somatic diversification of immune receptors

Members (59):
NBN, KMT5C, EXOSC6, MAD2L2, HMCES, SHLD1, MSH3, CYREN, PMS2, BATF, RNF8, CLCF1, TNFSF4, KMT5B, RIF1, HMGB1, NHEJ1, PARP3, SUPT6H, EXOSC3, POLL, RAG1, MSH6, SANBR, IL10,
SLC15A4, CCR6, NFKBIZ, REV1, SHLD2, PRKDC, RNF168, HSPD1, SAMHD1, TCF3, XRCC4, LIG4, YY1, CD40LG, TP53BP1, DCAF1, SHLD3, POLQ, SMC2, PAXIP1, MSH2, MCM3AP, CTNNBL1, MLH1, HMGB2,
RAG2, TGFB1, TNFSF13, AICDA, PCYT1A, SMC4, NCAPH, IL4, TFRC

Exact source: GO:0002200
